# OST1

Organism: Saccharomyces cerevisiae
Source: Enrichr library PPI Hub Proteins
Set type: proteins that physically interact with the named protein or belong to its complex
Resource: http://amp.pharm.mssm.edu/X2K

Genes (132):
- ACB1 (long-chain fatty acid transporter ACB1)
- AKR1 (palmitoyltransferase AKR1)
- ALG11 (alpha-1,2-mannosyltransferase ALG11)
- ARF1 (Arf family GTPase ARF1)
- ARL1 (Arf family GTPase ARL1)
- ATG27 (Atg27p)
- BAP2 (branched-chain amino acid permease BAP2)
- CAB3 (phosphopantothenoylcysteine decarboxylase complex subunit CAB3)
- CAN1 (arginine permease CAN1)
- CBR1 (cytochrome-b5 reductase)
- CCW12 (Ccw12p)
- CHO1 (CDP-diacylglycerol-serine O-phosphatidyltransferase)
- CHO2 (phosphatidylethanolamine N-methyltransferase)
- CHS7 (Chs7p)
- COS1 (Cos1p)
- COS2 (Cos2p)
- COS4 (Cos4p)
- COS8 (Cos8p)
- CPR4 (peptidylprolyl isomerase family protein CPR4)
- CPT1 (diacylglycerol cholinephosphotransferase)
- CSG2 (mannosylinositol phosphorylceramide synthase regulatory subunit)
- CTR2 (low-affinity Cu transporter)
- DAL5 (allantoate permease)
- DCW1 (putative mannan endo-1,6-alpha-mannosidase)
- DFG5 (putative mannan endo-1,6-alpha-mannosidase)
- DIP5 (dicarboxylic amino acid permease)
- DPP1 (bifunctional diacylglycerol diphosphate phosphatase/phosphatidate phosphatase)
- EMC5 (Emc5p)
- EMP47 (Emp47p)
- EPT1 (bifunctional diacylglycerol cholinephosphotransferase/ethanolaminephosphotransferase)
- ERG11 (sterol 14-demethylase)
- ERG24 (delta(14)-sterol reductase)
- ERG25 (methylsterol monooxygenase)
- ERG26 (sterol-4-alpha-carboxylate 3-dehydrogenase (decarboxylating))
- ERG3 (C-5 sterol desaturase)
- ERG4 (delta(24(24(1)))-sterol reductase)
- ERG5 (C-22 sterol desaturase)
- ERJ5 (Erj5p)
- ERO1 (ER oxidoreductin)
- ERP1 (Erp1p)
- ERP4 (Erp4p)
- ERP5 (Erp5p)
- ERP6 (Erp6p)
- ERV25 (Erv25p)
- ERV29 (protein ERV29)
- ESBP6 (Esbp6p)
- FAA3 (long-chain fatty acid-CoA ligase FAA3)
- FET3 (ferroxidase FET3)
- FET5 (ferroxidase FET5)
- GAP1 (amino acid permease GAP1)
- GNP1 (glutamine permease GNP1)
- GOT1 (Got1p)
- GPT2 (bifunctional glycerol-3-phosphate/glycerone-phosphate O-acyltransferase GPT2)
- GTT1 (bifunctional glutathione transferase/peroxidase)
- HIP1 (histidine permease)
- HSP30 (Hsp30p)
- HXT1 (hexose transporter HXT1)
- HXT5 (hexose transporter HXT5)
- HYR1 (peroxiredoxin HYR1)
- ILM1 (Ilm1p)
- ITR1 (myo-inositol transporter ITR1)
- KRE1 (Kre1p)
- LAC1 (sphingosine N-acyltransferase LAC1)
- LEM3 (Lem3p)
- LYS14 (Lys14p)
- MIA40 (Mia40p)
- MSC7 (meiotic recombination directing protein)
- NCP1 (NADPH--hemoprotein reductase)
- NKP2 (Nkp2p)
- OLE1 (stearoyl-CoA 9-desaturase)
- ORM2 (sphingolipid homeostasis protein ORM2)
- OSH2 (oxysterol-binding protein related protein OSH2)
- OSH7 (oxysterol-binding protein related protein OSH7)
- OST1 (dolichyl-diphosphooligosaccharide--protein glycotransferase subunit OST1)
- OST2 (dolichyl-diphosphooligosaccharide-protein glycotransferase)
- OST3 (dolichyl-diphosphooligosaccharide--protein glycotransferase OST3)
- OST4 (olichyl-diphosphooligosaccharide--protein glycotransferase OST4)
- OST5 (dolichyl-diphosphooligosaccharide--protein glycotransferase subunit)
- OST6 (dolichyl-diphosphooligosaccharide--protein glycotransferase)
- PHO84 (phosphate transporter PHO84)
- PHO86 (Pho86p)
- PIS1 (CDP-diacylglycerol--inositol 3-phosphatidyltransferase)
- PKR1 (Pkr1p)
- PLM2 (Plm2p)
- PPZ1 (salt homeostasis regulator)
- PRM8 (pheromone-regulated DUP240 family protein PRM8)
- QDR2 (cation transporter)
- RPL4A (60S ribosomal protein uL4 RPL4A)
- RPL5 (60S ribosomal protein uL18 RPL5)
- SAC1 (phosphatidylinositol-3-phosphatase SAC1)
- SBH1 (Arf family guanine nucleotide exchange factor SBH1)
- SCS7 (fatty acid alpha-hydroxylase)
- SEC13 (GTPase-activating protein SEC13)
- SEC4 (Rab family GTPase SEC4)
- SEC61 (translocon subunit SEC61)
- SEH1 (Seh1p)
- SEY1 (dynamin-like GTPase SEY1)
- SHR3 (Shr3p)
- SIS2 (phosphopantothenoylcysteine decarboxylase complex subunit SIS2)
- SLC1 (1-acylglycerol-3-phosphate O-acyltransferase SLC1)
- SNA3 (Sna3p)
- SND3 (Snd3p)
- SNL1 (Snl1p)
- SNQ2 (ATP-binding cassette transporter SNQ2)
- SPC1 (signal peptidase complex subunit SPC1)
- SPC2 (signal peptidase complex subunit SPC2)
- SPF1 (ion-transporting P-type ATPase SPF1)
- SSA2 (Hsp70 family chaperone SSA2)
- SSB1 (Hsp70 family ATPase SSB1)
- SSH1 (Ssh1p)
- SSS1 (translocon subunit SSS1)
- STE24 (zinc metalloprotease)
- STT3 (dolichyl-diphosphooligosaccharide--protein glycosyltransferase subunit STT3)
- SUR2 (sphingosine hydroxylase)
- SWH1 (oxysterol-binding protein related protein SWH1)
- SWP1 (dolichyl-diphosphooligosaccharide-protein glycotransferase)
- TGL4 (triacylglycerol lipase)
- TIF34 (translation initiation factor eIF3 subunit i)
- TPO4 (Tpo4p)
- TUB1 (alpha-tubulin TUB1)
- TVP15 (Tvp15p)
- UIP4 (Uip4p)
- VHS3 (phosphopantothenoylcysteine decarboxylase complex subunit VHS3)
- VMA11 (H(+)-transporting V0 sector ATPase subunit c')
- VMA2 (H(+)-transporting V1 sector ATPase subunit B)
- VMA21 (Vma21p)
- WBP1 (dolichyl-diphosphooligosaccharide-protein glycotransferase)
- YDC1 (alkaline dihydroceramidase)
- YOP1 (Yop1p)
- YPC1 (phytoceramidase)
- YPS3 (aspartyl protease)
- YPT1 (Rab family GTPase YPT1)
